Organism: Mus musculus
Source: MSigDB 2026.2.Mm, Mammalian Phenotype Ontology

Members (41):
- Fgf10 (fibroblast growth factor 10)
- Kl (klotho)
- Fbxo11 (F-box protein 11)
- Ctnnb1 (catenin beta 1)
- Slc27a4 (solute carrier family 27 (fatty acid transporter), member 4)
- Gsdma3 (gasdermin A3)
- Zdhhc13 (zinc finger, DHHC domain containing 13)
- Twist2 (twist basic helix-loop-helix transcription factor 2)
- Prss8 (serine protease 8 (prostasin))
- Itgb6 (integrin beta 6)
- Atr (ataxia telangiectasia and Rad3 related)
- Ncoa6 (nuclear receptor coactivator 6)
- Irf6 (interferon regulatory factor 6)
- Lmna (lamin A)
- Egfr (epidermal growth factor receptor)
- Mta2 (metastasis-associated gene family, member 2)
- Eda (ectodysplasin-A)
- Trp63 (transformation related protein 63)
- Mpv17 (MpV17 mitochondrial inner membrane protein)
- Fgfr2 (fibroblast growth factor receptor 2)
- Lhx2 (LIM homeobox protein 2)
- Igf1r (insulin-like growth factor I receptor)
- St14 (suppression of tumorigenicity 14 (colon carcinoma))
- Sfn (stratifin)
- Lama5 (laminin, alpha 5)
- Cisd2 (CDGSH iron sulfur domain 2)
- Ksr1 (kinase suppressor of ras 1)
- Lef1 (lymphoid enhancer binding factor 1)
- Lgr4 (leucine-rich repeat-containing G protein-coupled receptor 4)
- Tal1 (T cell acute lymphocytic leukemia 1)
- B4galt1 (UDP-Gal:betaGlcNAc beta 1,4- galactosyltransferase, polypeptide 1)
- Stag1 (STAG1 cohesin complex component)
- Brca1 (breast cancer 1, early onset)
- Pds5a (PDS5 cohesin associated factor A)
- Trps1 (transcriptional repressor GATA binding 1)
- Edaradd (EDAR associated via death domain)
- Pnn (pinin)
- Mpzl3 (myelin protein zero-like 3)
- Scd1 (stearoyl-Coenzyme A desaturase 1)
- Gorab (golgin, RAB6-interacting)
- Fig4 (FIG4 phosphoinositide 5-phosphatase)

Gene list: MP_DECREASED_HAIR_FOLLICLE_NUMBER
fewer number of the epidermal invaginations from which the hair shaft develops
Exact source: MP:0000379
